Organism: Homo sapiens
Source: KEA3, KinomeScan library
Content: kinases bound by a drug in KINOMEscan assays

Kinases bound (16):
- CDC42BPB (CDC42 binding protein kinase beta)
- CDK9 (cyclin dependent kinase 9)
- CLK1 (CDC like kinase 1)
- CLK4 (CDC like kinase 4)
- CSF1R (colony stimulating factor 1 receptor)
- CSNK1A1L (casein kinase 1 alpha 1 like)
- CSNK1D (casein kinase 1 delta)
- CSNK1E (casein kinase 1 epsilon)
- CSNK1G3 (casein kinase 1 gamma 3)
- DYRK1B (dual specificity tyrosine phosphorylation regulated kinase 1B)
- EPHB6 (EPH receptor B6)
- M4K3
- NLK (nemo like kinase)
- PKMYT1 (protein kinase, membrane associated tyrosine/threonine 1)
- STK16 (serine/threonine kinase 16)
- STK35 (serine/threonine kinase 35)

Set: (s)-CR8
